Organism: Schizosaccharomyces pombe
Source: PomBase single-locus phenotype annotations

Genes whose perturbation gives this phenotype (2):
- erd1 (EXS domain-containing protein): erd1delta (deletion, gel electrophoresis) PMID:33536395
- gal10 (UDP-glucose 4-epimerase/aldose 1-epimerase Gal10): gal10delta (deletion, gel electrophoresis) PMID:19942659

Phenotype: normal protein galactosylation during vegetative growth
A cellular process phenotype observed in the vegetative growth phase of the life cycle in which protein galactosylation is normal (i.e. indistinguishable from wild type). Protein galactosylation is the addition of a galactose residue to a protein amino acid.
Identifier: FYPO:0007288
Parent terms: is a normal protein modification during vegetative growth
